Abnormal vision
Homo sapiens, DisGeNET, all sources

UMLS: C3665386
Class: Finding

Score 0.1 to 0.3 (115):
ABCA4 ABCD1 ASPA KIF1A BTD CA2 ERCC8 CLCN7 COL2A1 COL4A1 COL7A1 COX7B VCAN CTSD CYP1B1 TIMM8A FBN1 FGFR2 FOXC1 GATA2 GNA11 GNAQ HSD17B10 HADHA HARS1
HCCS HLA-A HMBS HSD17B4 KIF11 LMNB1 LSS LTBP2 MT-ATP6 MT-CO3 MT-CYB MT-ND1 MT-ND2 MT-ND4 MT-ND4L MT-ND5 MT-ND6 MT-TS2 MYO7A MYOC NHS PAX6 PCYT1A PEX13 POLA1
POLG PRPS1 ATXN7 SOX2 TAT ZEB1 TCOF1 TEK USH2A CLRN1 VHL ALMS1 EPM2A BAP1 PLA2G6 ST3GAL5 USP8 ZNHIT3 IFT140 KIAA0586 USH1C LAMC3 TFG TUBB3 CIB2
SLC19A2 PRDM5 ARSG SMCHD1 SF3B1 WHRN PTPN22 COQ2 FLVCR1 SOST NDUFB11 TRIM44 AHI1 BCOR MKS1 SPATA7 INPP5E CYSLTR2 TBC1D24 PRR12 ELMO2 CDH23 NOD2 XYLT2 PCDH15
SRD5A3 CSPP1 PDZD7 COL18A1 ADAMTS10 ADGRV1 CEP78 ZNF469 CEP41 C1QTNF5 USH1G CEP120 LCA5 MFSD8 NHLRC1
